microRNA set: regulation of single stranded viral RNA replication via double stranded DNA intermediate
Species: Homo sapiens
Database: miEAA, miRPathDB GO Biological process mature

microRNAs (1):
hsa-miR-203a-3p
